Organism: Homo sapiens
Source: Harmonizome dataset COMPARTMENTS Curated Protein Localization Evidence Scores
Set type: cellular component
Association: protein-cellular component associations by integrating evidence from manual literature curation
Measurement: association by literature curation

Genes (360):
HSD3B1, MCU, NDUFV2, SMDT1, COQ7, NDUFC2, STOML2, LGALS3, YME1L1, PHB1, NDUFB1, NDUFB2, NDUFB3, COX18, COX15, SLC25A20, NNT, COA3, COA1, NDUFA9, NDUFA8, NDUFA1, NDUFA3, NDUFA2, NDUFA5,
COXFA4, NDUFA7, NDUFA6, NDUFB4, NDUFB5, SDHD, SDHB, SDHC, SDHA, UQCRB, UQCRH, UQCRQ, TIMM50, NDUFAF3, NDUFAF1, NDUFAF6, NDUFAF5, CPT2, UCP1, GATM, NDUFB6, NDUFB7, NDUFB8, NDUFB9, ATAD3A,
TXNDC12, MICU1, SLC25A27, SLC25A26, SLC25A21, SLC25A22, LETM1, UQCR11, ETFDH, COX8C, TIMM21, ATP5PB, MYOC, TIMM10, NDUFAB1, NDUFC1, AIFM1, TMEM11, FPGS, NDUFA10, COX6B2, COX8A, ABCB10, NDUFV3, NDUFB10,
NDUFB11, MTFP1, MCUB, SLC25A4, SLC25A5, SLC25A6, SLC25A1, SLC25A2, CYC1, MCUR1, NDUFV1, SLC25A10, SLC25A11, TIMM17A, TIMM17B, SRC, UQCRC1, UQCRC2, COX4I1, COX4I2, TRAP1, IMMT, UQCRFS1, SLC25A3, MT-ATP8,
PMPCA, ATP5MG, UCP2, SLC25A15, SLC25A19, COX7A2, COX7A1, NDUFS8, NDUFS7, NDUFS6, NDUFS5, NDUFS4, NDUFS3, NDUFS2, NDUFS1, HADHB, ALAS2, ALDH18A1, COQ4, TTC19, CKMT1B, NDUFA12, TYMS, NDUFA13, CKMT1A,
CKMT2, CHCHD6, ABCB7, ATP5F1E, ACADVL, ATP5F1A, ATP5PF, ATP5ME, ATP5PD, ATP5PO, ATP5F1B, ATP5F1D, COX6C, COX6A1, ATP5MF, ERAL1, MPV17, COX5B, MTG1, TIMM44, COX5A, SHMT2, OPA1, MTG2, FECH,
DHFR2, OXA1L, RSAD2, SLC25A31, NDUFA11, COX6A2, SLC25A32, ATP5F1C, PRODH, NME4, BCS1L, JMJD7-PLA2G4B, HCCS, CRLS1, PINK1, HSD3B2, PGS1, PHB2, ATP5MK, AIFM3, UCP3, HADHA, SLC8B1, ATP5MJ, SQOR,
SLC25A13, SLC25A12, COX6B1, UQCC2, TAMM41, L2HGDH, CDS2, PPOX, CYCS, TAFAZZIN, COX7A2L, COX7C, CYP11B2, CYP11B1, IMMP2L, TIMM23, TIMM22, LRRK2, SLC25A16, CYP24A1, CHCHD3, COX7B, ATP5MC1, ATP5MC2, JMJD7,
CLPX, PLA2G4A, TIMM9, PLA2G4B, GPD2, COQ2, UQCR10, COX10, TIMM10B, ATP5MC3, SURF1, SLC9B2, PARL, DHODH, SLC25A24, SLC25A29, COQ10A, HSPD1, HIGD2A, SLC25A25, CRAT, SLC25A28, MTHFD2L, APOOL, DMAC2L,
ATAD3B, ABCB8, PSEN1, GHITM, IMMP1L, FGR, HIGD1A, SLC25A14, SLC25A34, SLC25A35, OMA1, MPC1, SLC25A41, THEM4, MPC2, MTCH1, MTCH2, PTPMT1, SLC25A37, SLC25A36, SLC25A23, PSEN2, SLC25A18, SLC25A38, SLC25A39,
SLC25A33, SLC25A30, TIMM8A, MRS2, TIMM13, TMEM126A, COQ10B, SLC25A44, SLC25A48, SLC25A47, SLC25A46, SLC25A45, DNAJC15, SLC25A53, BCL2L1, SLC25A43, SLC25A42, SLC25A52, MICOS10, SLC25A40, LETM2, SLC25A51, COX11, CHDH, SPNS1,
DNAJC19, SFXN4, NOA1, GUF1, ROMO1, DUSP21, TMEM70, TIMM8B, EXOG, SFXN1, APEX2, HADH, SFXN2, SFXN5, ABCA12, AK2, GSTK1, PAM16, PC, ABCA8, NPHS1, PDK4, ABCD3, GOT2, CNP,
AFG3L2, GPX4, SAMM50, SUCLG1, CPS1, OTC, HMGCS2, ACSL5, TST, MCCC1, NIPSNAP1, MAOB, MTARC2, MTARC1, DNAJC11, VDAC2, VDAC1, TIMM23B, GCDH, ACAA2, TOMM22, CYP27A1, FAHD1, DHRS1, PMPCB,
IDH2, PPIF, FDXR, MRPL17, LDHD, MPST, HMGCL, CYB5R3, EFHD1, SCO2, SOD2, HERC2, MDH2, SCO1, LYN, ALDH3A2, CPOX, MGST1, HSD17B10, BDH1, ECI1, CYP11A1, GPAM, POLG, STAR,
ATP5F1EP2, SLC3A1, MTX1, CABS1, CPT1A, GRPEL2, ACAT1, COX7B2, OCIAD2, KMO

Gene list: mitochondrial inner membrane
The inner, i.e. lumen-facing, lipid bilayer of the mitochondrial envelope. It is highly folded to form cristae. (Gene Ontology, GO_0005743)
